Organism: Homo sapiens
Source: miEAA, GO Annotations indirect mature

microRNAs (6):
- hsa-miR-4714-3p
- hsa-miR-4290
- hsa-miR-4286
- hsa-miR-6782-3p
- hsa-miR-124-3p
- hsa-miR-335-5p

microRNA set: negative regulation of syncytium formation by plasma membrane fusion (GO:0034242)
